Set: TOMM5
Species: Homo sapiens
Database: Harmonizome dataset Pathway Commons Protein-Protein Interactions
Description: translocase of outer mitochondrial membrane 5 homolog (yeast).  (NCBI Entrez Gene Database, 401505)
Link: http://www.ncbi.nlm.nih.gov/gene/401505
Set type: interacting protein
Association: protein-protein associations from low-throughput or high-throughput protein-protein interaction data
Measurement: association by data aggregation

Genes (18):
ACO2, APP, ATP5F1A, ATP5F1B, ATP5MC1, BCS1L, CS, CYC1, HSPA9, HSPD1, IDH3G, SLC25A4, TIMM22, TOMM20, TOMM40, TOMM6, TOMM7, UBC
